Organism: Xenopus tropicalis
Source: Gene Ontology annotations
Aspect: cellular component
Evidence codes: IEA electronic annotation

Genes annotated directly (1):
- sqstm1 (sequestosome 1): located in, IEA

Further genes annotated to more specific terms (3):
arih1, pabpn1, trim37

GO term: inclusion body
A discrete intracellular part formed of aggregated molecules such as proteins or other biopolymers.
Identifier: GO:0016234
Parent terms: is a intracellular anatomical structure
Child terms with annotated genes: aggresome (2); nuclear inclusion body (1); Lewy body (1)
